# regulation of isoprenoid metabolic process

Organism: Homo sapiens
Source: Gene Ontology annotations
Aspect: biological process
Evidence codes: TAS traceable author statement

Any process that modulates the frequency, rate or extent of the chemical reactions and pathways involving isoprenoids.

Genes annotated directly (1):
- NPC2 (NPC intracellular cholesterol transporter 2): involved in, TAS PMID:15110773

Further genes annotated to more specific terms (3):
AKR1C3 PRMT3 RDH10

Identifier: GO:0019747
Synonyms: regulation of isoprenoid metabolism
Parent terms: is a regulation of lipid metabolic process
Regulates: regulates isoprenoid metabolic process
Child terms with annotated genes: negative regulation of isoprenoid metabolic process (2); regulation of retinoic acid biosynthetic process (3)
